Gene list: Intracellular Cholesterol Transport (GO:0032367)
Species: Homo sapiens
Database: Enrichr library GO Biological Process 2026
Set type: genes annotated to a Gene Ontology biological process
Resource: http://www.geneontology.org/

Genes (18):
- ABCA1 (ATP binding cassette subfamily A member 1)
- ABCG1 (ATP binding cassette subfamily G member 1)
- GRAMD1A (GRAM domain containing 1A)
- GRAMD1B (GRAM domain containing 1B)
- GRAMD1C (GRAM domain containing 1C)
- LDLR (low density lipoprotein receptor)
- LDLRAP1 (low density lipoprotein receptor adaptor protein 1)
- NPC1 (NPC intracellular cholesterol transporter 1)
- NPC2 (NPC intracellular cholesterol transporter 2)
- OSBP (oxysterol binding protein)
- OSBPL2 (oxysterol binding protein like 2)
- RELCH (RAB11 binding and LisH domain, coiled-coil and HEAT repeat containing)
- SCP2 (sterol carrier protein 2)
- SERAC1 (serine active site containing 1)
- STAR (steroidogenic acute regulatory protein)
- STARD4 (StAR related lipid transfer domain containing 4)
- TSPO2 (translocator protein 2)
- VPS4A (vacuolar protein sorting 4 homolog A)
